# positive regulation of triglyceride transport

Organism: Rattus norvegicus
Source: Gene Ontology annotations
Aspect: biological process
Evidence codes: IEA electronic annotation; ISO sequence orthology; ISS sequence or structural similarity

Any process that activates or increases the frequency, rate or extent of triglyceride transport.

Genes annotated directly (4):
- Lpcat3 (lysophosphatidylcholine acyltransferase 3): involved in, ISS; ISO
- Lpl (lipoprotein lipase): involved in, ISO
- Prap1 (proline-rich acidic protein 1): involved in, ISS; IEA; ISO
- Dennd5b (DENN domain containing 5B): involved in, IEA; ISO

Identifier: GO:1905885
Synonyms: positive regulation of triacylglycerol transport; up regulation of triacylglycerol transport; up regulation of triglyceride transport; up-regulation of triacylglycerol transport; up-regulation of triglyceride transport; upregulation of triacylglycerol transport
Parent terms: is a positive regulation of acylglycerol transport; is a regulation of triglyceride transport
Regulates: positively regulates triglyceride transport
